Organism: Homo sapiens
Source: Human Phenotype Ontology gene annotations

Genes with this phenotype in their diseases (3):
- KAT6B (lysine acetyltransferase 6B): Blepharophimosis-intellectual disability syndrome, SBBYS type (ORPHA:3047, frequent)
- GLI3 (GLI family zinc finger 3): Pallister-Hall syndrome (OMIM:146510)
- NKX2-1 (NK2 homeobox 1): Brain-lung-thyroid syndrome (ORPHA:209905, occasional)

Further genes annotated to more specific terms (3):
- LIFR (LIF receptor subunit alpha)
- NKX2-5 (NK2 homeobox 5)
- PAX8 (paired box 8)

Phenotype: Thyroid dysgenesis
Thyroid dysgenesis is a descriptive term that should be avoided if more precise information is available. However, the HPO keeps retains this term because it is commonly used in the medical literature. In humans, the process of thyroid morphogenesis occurs from the 3rd to 16th week of gestation. Alterations occurring during this period may result in a thyroid gland that is absent (thyroid agenesis or athyreosis), hypoplastic (thyroid hypoplasia), or located in an unusual position (thyroid ectopy). All these entities are grouped under the term thyroid dysgenesis.
Identifier: HP:0008188
Synonyms: Thyroid dysplasia
Parent terms: is a Abnormal thyroid morphology
Child terms with annotated genes: Ectopic thyroid (4)
